Macroglossia
Homo sapiens, Enrichr library Rare Diseases AutoRIF Gene Lists

Set type: genes associated with a disease
Resource: https://amp.pharm.mssm.edu/geneshot/

Genes (116):
ABCC8, ABCC9, ACADS, ACD, ACE, AFM, AFP, ALG8, ARSL, B2M, BAD, BCR, BLK, BOLL, C3, C9, CAST, CDKN1C, CHAT, COIL, COL2A1, CPO, CRP, DIABLO, DMD,
DNMT3B, ECM1, EHMT1, ESPN, FAP, FGFR2, FKRP, FOXL2, FOXP3, GAA, GAL, GCK, GK, GLI3, GNAS, GPC3, GPC4, GRB10, HLA-DQA1, HNF1A, IDS, IGF1, IGF2, INS, IRS1,
ITCH, ITK, KCNJ11, KCNJ8, KCNQ1, KIN, LAT, LEPR, MAL, MALL, MAN2B1, MARCO, MED13L, MPG, MSC, MSN, MSTN, MYOD1, NDFIP2, NEXMIF, NF1, NMS, NODAL, NSD1, P2RX7,
PAH, PAX3, PAX7, PDX1, PHLDA2, PLAGL1, POLE, POMC, POR, PRKN, PTER, PTH, RARA, RB1, RBM26, RHO, SATB2, SCD, SELL, SETBP1, SGCA, SLC2A1, SMPD1, SMS, SOX10,
SOX9, SPRY2, SRI, STAM, TBX20, TG, TPO, TRH, TTL, TTPA, TTR, USP8, WT1, ZFP57, ZIC1, ZIC4
